# cyclic purine nucleotide metabolic process

Organism: Homo sapiens
Source: Harmonizome dataset GO Biological Process Annotations 2015
Set type: biological process

The chemical reactions and pathways involving a cyclic nucleotide, a nucleotide in which the phosphate group is in diester linkage to two positions on the sugar residue and the base is a purine. (Gene Ontology, GO_0052652)

Genes (32):
ADCY1 ADCY10 ADCY2 ADCY3 ADCY4 ADCY5 ADCY6 ADCY7 ADCY8 ADCY9 ADM ADORA2A AMPD2 AQP1 CALCRL GUCA2B GUCY1A1 GUCY1A2 GUCY1B1 GUCY2C GUCY2D GUCY2F HTR2B HTR2C NPPA
NPPB NPPC NPR1 NPR2 RAMP2 TAAR1 UCN2

Link: http://amigo.geneontology.org/amigo/term/GO:0052652
